GO term: regulation of signaling
Species: Canis lupus familiaris
Database: Gene Ontology annotations
Description: Any process that modulates the frequency, rate or extent of a signaling process.
Identifier: GO:0023051
Parent terms: is a regulation of biological process
Regulates: regulates signaling
Child terms with annotated genes: regulation of receptor recycling (9); regulation of signal transduction (1867); positive regulation of signaling (1002); negative regulation of signaling (813); regulation of hormone secretion (104); regulation of Wnt protein secretion (3); regulation of trans-synaptic signaling (268)
Aspect: biological process
Further genes annotated only to more specific terms: 2120
Evidence codes: IBA biological aspect of ancestor; IEA electronic annotation

Genes annotated directly (1):
- GNRH1 (gonadotropin releasing hormone 1): involved in, IBA

Genes annotated directly: involved in, IEA (20):
A0A8I3P9Q7, CBL, CBLB, CBLC, DEPTOR, GPR155, GSG1L, HIP1, LIF, LMO7, LOC119867035, LRP2, MTURN, NEDD4, NEURL1, NRG1, PLK3, PREX1, PREX2, RPTOR
